transporter1
Homo sapiens, Harmonizome dataset GeneRIF Biological Term Annotations

Set type: biological term
Association: gene-biological term associations from literature-supported statements describing functions of genes
Measurement: association by literature curation

Genes (16):
- CA9 (carbonic anhydrase 9)
- EZR (ezrin)
- FGF21 (fibroblast growth factor 21)
- HFE (homeostatic iron regulator)
- HIF1A (hypoxia inducible factor 1 subunit alpha)
- LOX (lysyl oxidase)
- PTGS2 (prostaglandin-endoperoxide synthase 2)
- SLC11A2 (solute carrier family 11 member 2)
- SLC15A1 (solute carrier family 15 member 1)
- SLC29A1 (solute carrier family 29 member 1 (Augustine blood group))
- SLC2A1 (solute carrier family 2 member 1)
- SLC39A1 (solute carrier family 39 member 1)
- SLC5A1 (solute carrier family 5 member 1)
- TP53 (tumor protein p53)
- TSPAN1 (tetraspanin 1)
- VEGFA (vascular endothelial growth factor A)
